microRNA set: Tmem194
Species: Mus musculus
Database: miEAA, miRTarBase mature

microRNAs (2):
- mmu-let-7b-5p
- mmu-miR-34b-5p
